GO term: regulation of actin filament polymerization
Species: Rattus norvegicus
Database: Gene Ontology annotations
Description: Any process that modulates the frequency, rate or extent of the assembly of actin filaments by the addition of actin monomers to a filament.
Identifier: GO:0030833
Synonyms: regulation of actin polymerization
Parent terms: is a regulation of actin polymerization or depolymerization; is a regulation of protein polymerization
Regulates: regulates actin filament polymerization
Child terms with annotated genes: negative regulation of actin filament polymerization (50); positive regulation of actin filament polymerization (52); regulation of barbed-end actin filament capping (7)
Aspect: biological process
Evidence codes: IBA biological aspect of ancestor; IDA direct assay; IEA electronic annotation; IMP mutant phenotype; ISO sequence orthology; ISS sequence or structural similarity

Genes annotated directly (10):
- Pfn2 (profilin 2): involved in, IDA PMID:11027290; IBA; IEA
- Daam2 (dishevelled associated activator of morphogenesis 2): involved in, ISO
- Rasa1 (RAS p21 protein activator 1): involved in, ISS; ISO
- Ppp1r9a (protein phosphatase 1, regulatory subunit 9A): involved in, IMP PMID:15473970
- Pak3 (p21 (RAC1) activated kinase 3): involved in, ISS; ISO
- Lats1 (large tumor suppressor kinase 1): involved in, IEA; ISO
- Prex1 (phosphatidylinositol-3,4,5-trisphosphate-dependent Rac exchange factor 1): involved in, IMP PMID:18697831
- Dbn1 (drebrin 1): involved in, IMP PMID:19222710; IBA
- Gba2 (glucosylceramidase beta 2): involved in, ISS; ISO
- Esam (endothelial cell adhesion molecule): involved in, ISO

Genes annotated directly: involved in, IBA; IEA; ISO (5):
Arhgap18 Abitram Hax1 Hcls1 Plekhg2

Genes annotated directly: involved in, IBA (12):
- Arhgap28 (Rho GTPase activating protein 28)
- Arhgap40 (Rho GTPase activating protein 40)
- Cotl1 (coactosin-like F-actin binding protein 1)
- Cttn (cortactin)
- Dbnl (drebrin-like)
- ENSRNOG00000068258
- Fchsd1 (FCH and double SH3 domains 1)
- Fchsd2 (FCH and double SH3 domains 2)
- LOC102551431 (profilin-2-like)
- Mk1 (Mk1 protein)
- Pfn1 (profilin 1)
- Pfn3 (profilin 3)

Genes annotated directly: involved in, IEA (8):
- Cyrib (CYFIP related Rac1 interactor B)
- Baiap2l1 (BAR/IMD domain containing adaptor protein 2 like 1)
- Arpc5 (actin related protein 2/3 complex, subunit 5)
- Cyfip1 (cytoplasmic FMR1 interacting protein 1)
- Arpc2 (actin related protein 2/3 complex, subunit 2)
- Cyfip2 (cytoplasmic FMR1 interacting protein 2)
- Arpc5l (actin related protein 2/3 complex, subunit 5-like)
- Cyria (CYFIP related Rac1 interactor A)

Genes annotated directly: acts upstream of or within, ISO (4):
- Pik3r2 (phosphoinositide-3-kinase regulatory subunit 2)
- Coro1a (coronin 1A)
- Eln (elastin)
- Washc1 (WASH complex subunit 1)

Further genes annotated to more specific terms (93):
4933400A11Rik Actr3 Add1 Add2 Add3 Alox15 Arf6 Arfgef1 Avil Bag4 Baiap2 Bbs4 Bin1 C3h15orf62 Capg Capn1 Capza1 Capza2 Capza3 Capzb Carmil1 Carmil2 Ccl11 Ccl21 Ccl24
Cdc42ep1 Cdc42ep2 Cdc42ep4 Cfl1 Cracd Csf3 Dlg1 Eps8 Evl Fer Fhod3 Flii Fmn1 Grb2 Gsn Hip1r Icam1 Kank1 Kank2 Kank3 Kank4 Kirrel1 Lmod1 Lmod2 Lmod3
Map3k1 Mkks Mlst8 Mrtfa Mtor Mtpn Myadm Myo1c Nck1 Nck2 Nckap1 Nckap1l Nphs1 Pecam1 Prkcd Prkce Ptk2b Pycard Rac1 Rdx Rhoa Rictor Scin Slit2 Snx9
Ssh1 Ssh2 Ssh3 Svil Tlr2 Tmod1 Tmod2 Tmod3 Tmod4 Tmsb15b2 Tmsb4x Tpm1 Twf1 Twf2 Vasp Vil1 Vill Washc2c
